# Cercopithecine alphaherpesvirus 2 envelope glycoprotein B (gene: UL27)

Organism: Homo sapiens
Source: Enrichr library Virus-Host PPI P-HIPSTer 2020
Set type: human proteins that interact, or are predicted to interact, with a virus or viral protein
Resource: http://phipster.org/

Genes (15):
AGA, ASRGL1, BRCA1, CDK2, CTNNB1, GRB2, SRC, STAT1, STAT3, TASP1, YWHAB, YWHAE, YWHAG, YWHAH, YWHAZ
